# deoxyribonuclease inhibitor activity

Organism: Rattus norvegicus
Source: Gene Ontology annotations
Aspect: molecular function
Evidence codes: IEA electronic annotation; ISO sequence orthology

Binds to and stops, prevents or reduces the activity of deoxyribonuclease.

Genes annotated directly (1):
- Dffa (DNA fragmentation factor subunit alpha): enables, IEA; ISO

Identifier: GO:0060703
Parent terms: is a nuclease inhibitor activity
